Disease: Familial Hidradenitis Suppurativa
Species: Rattus norvegicus
Database: Rat Genome Database disease ontology annotations
Identifier: DOID:9008895
Synonyms: familial acne inversa
Parent terms: is a hidradenitis suppurativa
Child terms with annotated genes: Familial Acne Inversa 2 (1); Familial Acne Inversa 1 (1); Familial Acne Inversa 3 (1)
Evidence codes: ISO sequence orthology

Genes annotated directly (3):
- Ncstn (nicastrin): ISO from CTD PMID:20929727
- Psen1 (presenilin 1): ISO from CTD PMID:20929727
- Psenen (presenilin enhancer gamma secretase subunit): ISO from CTD PMID:20929727
